Organism: Homo sapiens
Source: Harmonizome dataset Rummagene Transcription Factor Associations 2026
Set type: transcription factor
Association: gene-transcription factor associations from automated text-mining of biomedical literature
Measurement: association by text-mining

Genes (30):
- AKAP12 (A-kinase anchoring protein 12)
- ARRDC2 (arrestin domain containing 2)
- B4GALT5 (beta-1,4-galactosyltransferase 5)
- CDCA7 (cell division cycle associated 7)
- CHRAC1 (chromatin accessibility complex subunit 1)
- ECM1 (extracellular matrix protein 1)
- EPN1 (epsin 1)
- FBXL2 (F-box and leucine rich repeat protein 2)
- FUCA1 (alpha-L-fucosidase 1)
- GSN (gelsolin)
- HSD3B7 (hydroxy-delta-5-steroid dehydrogenase, 3 beta- and steroid delta-isomerase 7)
- IL1R1 (interleukin 1 receptor type 1)
- KALRN (kalirin RhoGEF kinase)
- LBHD1 (LBH domain containing 1)
- LIMS2 (LIM zinc finger domain containing 2)
- LRATD2 (LRAT domain containing 2)
- MNS1 (meiosis specific nuclear structural 1)
- MPV17 (mitochondrial inner membrane protein MPV17)
- OPHN1 (oligophrenin 1)
- PCBD2 (pterin-4 alpha-carbinolamine dehydratase 2)
- PEX11B (peroxisomal biogenesis factor 11 beta)
- PEX5 (peroxisomal biogenesis factor 5)
- PLEKHA8 (pleckstrin homology domain containing A8)
- PLXNA1 (plexin A1)
- RAB24 (RAB24, member RAS oncogene family)
- RICTOR (RPTOR independent companion of MTOR complex 2)
- SLC25A43 (solute carrier family 25 member 43)
- SMARCD3 (SWI/SNF related BAF chromatin remodeling complex subunit D3)
- SUCLG2 (succinate-CoA ligase GDP-forming subunit beta)
- TFPI2 (tissue factor pathway inhibitor 2)

Set: PMC12103066-FEBS-292-2688-s001.pdf-61-GLI2_GLI2
Study: PMC12103066
